# A2-type glycerophospholipase activity

Organism: Xenopus laevis
Source: Gene Ontology annotations
Aspect: molecular function
Evidence codes: IEA electronic annotation

A glycerophospholipase activity that cleaves the fatty acid attached to the sn-2 position of the glycerol group of a glycerophospholipid. Substrates include phosphatidylcholine, phosphatidylethanolamine, choline plasmalogen and phosphatides.

Genes annotated directly: enables, IEA (16):
- abhd3.S (abhydrolase domain containing 3 S homeolog)
- prdx6.L (peroxiredoxin 6 L homeolog)
- pla2g12b.S (phospholipase A2 group XIIB S homeolog)
- pla2g12a.S (phospholipase A2 group XIIA S homeolog)
- pla2g6.S (phospholipase A2 group VI S homeolog)
- pla2g4a.L (phospholipase A2 group IVA L homeolog)
- pla2g1bl.L (phospholipase A2 group IB like L homeolog)
- prdx6.S (peroxiredoxin 6 S homeolog)
- pla2g4f.L (phospholipase A2 group IVF L homeolog)
- abhd3.L (abhydrolase domain containing 3 L homeolog)
- pla2g6.L (phospholipase A2 group VI L homeolog)
- pla2g1b.L (phospholipase A2 group IB L homeolog)
- abhd1 (abhydrolase domain containing 3)
- pla2g2e.S (phospholipase A2 group IIE S homeolog)
- abhd1.S (abhydrolase domain containing 1 S homeolog)
- pla2g12b.L (phospholipase A2 group XIIB L homeolog)

Identifier: GO:0004623
Synonyms: phospholipase A2 activity
Parent terms: is a glycerophospholipase activity; is a carboxylic ester hydrolase activity
